Organism: Drosophila melanogaster
Source: FlyEnrichr library GO Biological Process GeneRIF
Set type: genes linked to the term through PubMed papers that mention both

Genes (14):
Nap1, sunn, vtd, wrd, pds5, Nipped-B, Mps1, mei-S332, san, wdb, Brca2, Polr2A, tws, Sse

Set: sister chromatid cohesion (GO:0007062)
